# Krabbe Disease

Organism: Homo sapiens
Source: PathWhiz, Enrichment Map gene sets

Genes (23):
ACER1, SPTLC1, UGT8, CERK, GALC, GAL3ST1, SGPL1, GLA, ARSA, KDSR, PLPP1, GLB1, UGCG, DEGS2, SGPP2, ENPP7, SPHK2, NEU3, B4GALT6, SPTLC2, GBA1, SGMS1, ACER3

Identifier: PW000502
